# sebaceous gland

Organism: Mus musculus
Source: Alliance of Genome Resources curated wild-type expression
Aspect: anatomical structure

Genes expressed here (42):
- Cthrc1 (collagen triple helix repeat containing 1): (TS28, immunohistochemistry) PMID:16678498
- Adipor2 (adiponectin receptor 2): (TS28, knock-in reporter)
- Tsku (tsukushi, small leucine rich proteoglycan): (TS28, knock-in reporter) PMID:22995554; (TS27, knock-in reporter) PMID:22995554
- B3galt2 (UDP-Gal:betaGlcNAc beta 1,3-galactosyltransferase, polypeptide 2): (TS28, knock-in reporter)
- Cds2 (CDP-diacylglycerol synthase 2): (TS28, RNA in situ) PMID:16023307
- Celsr2 (cadherin, EGF LAG seven-pass G-type receptor 2): (TS28, knock-in reporter)
- Lats2 (large tumor suppressor 2): (TS28, knock-in reporter)
- Cyp2b19 (cytochrome P450, family 2, subfamily b, polypeptide 19): (TS28, RNA in situ) PMID:9822682
- Crabp2 (cellular retinoic acid binding protein II): (TS28, immunohistochemistry) PMID:18805411; (TS27, immunohistochemistry) PMID:18805411
- Fabp5 (fatty acid binding protein 5, epidermal): (TS28, immunohistochemistry) PMID:18805411
- Atp8a1 (ATPase phospholipid transporting 8A1): (TS28, knock-in reporter)
- Hmgn1 (high mobility group nucleosomal binding domain 1): (TS28, immunohistochemistry) PMID:19303948
- Lmbr1l (limb region 1 like): (TS28, knock-in reporter)
- Lmo4 (LIM domain only 4): (TS28, immunohistochemistry) PMID:15805422; (TS28, knock-in reporter) PMID:15805422
- Fa2h (fatty acid 2-hydroxylase): (TS28, immunohistochemistry) PMID:21628453; (TS28, RNA in situ) PMID:21628453
- Traf6 (TNF receptor-associated factor 6): (TS28, immunohistochemistry) PMID:12060722
- Lgr6 (leucine-rich repeat-containing G protein-coupled receptor 6): (TS28, knock-in reporter) PMID:23954751
- Tcf7l2 (transcription factor 7 like 2, T cell specific, HMG box): (TS28, immunohistochemistry) PMID:11731231
- Limk2 (LIM domain kinase 2): (TS28, immunohistochemistry) PMID:16399995
- Fzd1 (frizzled class receptor 1): (TS28, knock-in reporter)
- Krt14 (keratin 14): (TS28, immunohistochemistry) PMID:11731231
- Ppard (peroxisome proliferator activator receptor delta): (TS28, knock-in reporter)
- Nsdhl (NAD(P) dependent steroid dehydrogenase-like): (TS28, immunohistochemistry) PMID:19631568; (TS27, immunohistochemistry) PMID:19631568
- Ctnnb1 (catenin beta 1): (TS28, immunohistochemistry) PMID:11731231
- Gja1 (gap junction protein, alpha 1): (TS28, immunohistochemistry) PMID:7889986
- Mki67 (antigen identified by monoclonal antibody Ki 67): (TS28, immunohistochemistry) PMID:18805411; (TS28, immunohistochemistry) PMID:11731231; 2 more
- Gjb5 (gap junction protein, beta 5): (TS28, knock-in reporter) PMID:17961533
- Gja5 (gap junction protein, alpha 5): (TS28, immunohistochemistry) PMID:7889986
- Gjb3 (gap junction protein, beta 3): (TS28, immunohistochemistry) PMID:7889986
- Klf5 (Kruppel-like transcription factor 5): (TS27, RNA in situ) PMID:21600198; (TS28, RNA in situ) PMID:21600198
- Lrig1 (leucine-rich repeats and immunoglobulin-like domains 1): (TS28, knock-in reporter) PMID:23954751; (TS28, immunohistochemistry) PMID:23954751
- Myc (Myc proto-oncogene, bHLH transcription factor): (TS28, immunohistochemistry) PMID:21621827
- Fzd6 (frizzled class receptor 6): (TS28, knock-in reporter)
- Mapkapk2 (MAP kinase-activated protein kinase 2): (TS28, knock-in reporter)
- Fasn (fatty acid synthase): (TS28, immunohistochemistry) PMID:25340345
- Slc27a4 (solute carrier family 27 (fatty acid transporter), member 4): (TS27, RNA in situ) PMID:23271751
- Cers4 (ceramide synthase 4): (TS28, RNA in situ) PMID:21628453
- Esrra (estrogen related receptor, alpha): (TS28, knock-in reporter)
- Tcf7l1 (transcription factor 7 like 1 (T cell specific, HMG box)): (TS28, immunohistochemistry) PMID:11731231
- Gsk3b (glycogen synthase kinase 3 beta): (TS28, knock-in reporter)
- Ptgs2 (prostaglandin-endoperoxide synthase 2): (TS28, immunohistochemistry) PMID:14632179
- Ppm1g (protein phosphatase 1G (formerly 2C), magnesium-dependent, gamma isoform): (TS28, knock-in reporter)

Further genes annotated to more specific terms (6):
Barx1 Barx2 Pax6 Runx1 Runx2 Runx3

Identifier: EMAPA:35754
Parent terms: is a skin gland; is a holocrine gland
Child terms with annotated genes: modified sebaceous gland (7)
